Curated Gene Ontology annotations of one organism
Evidence codes: ISS sequence or structural similarity

NADP binding (molecular function, GO:0050661)
- ERG3 (Delta(14)-sterol reductase): enables, ISS

homoserine O-acetyltransferase activity (molecular function, GO:0004414)
- MET2 (Homoserine O-acetyltransferase): enables, ISS

methionine adenosyltransferase activity (molecular function, GO:0004478)
- P50304 (S-adenosylmethionine synthase): enables, ISS

Organism: Ascobolus immersus
